GO term: spindle attachment to meiosis I kinetochore
Species: Xenopus tropicalis
Database: Gene Ontology annotations
Description: The cellular process in which spindle microtubules become physically associated with the proteins making up the kinetochore complex in meiosis I. During meiosis I sister kinetochores are lying next to each other facing the same spindle pole and monopolar attachment of the chromatid to the spindle occurs.
Identifier: GO:0051455
Synonyms: attachment of spindle microtubules to kinetochore involved in homologous chromosome segregation; attachment of spindle microtubules to kinetochore involved in meiosis I
Parent terms: is a attachment of meiotic spindle microtubules to kinetochore; part of meiotic metaphase I homologous chromosome alignment
Aspect: biological process
Evidence codes: IBA biological aspect of ancestor

Genes annotated directly (1):
- cenpc (centromere protein C): involved in, IBA
